microRNA set: BRCA1-A complex (GO:0070531)
Species: Mus musculus
Database: miEAA, GO Annotations indirect mature

microRNAs (3):
- mmu-miR-1192
- mmu-miR-34a-5p
- mmu-miR-495-3p
